Compounds and their targets, DGIdb
Organism: Homo sapiens
Each line gives the genes, then the name.

GRIA1 (blocker; GuideToPharmacology); GRIA4 (blocker; GuideToPharmacology); GRIA3 (blocker; GuideToPharmacology) -> JORO SPIDER TOXIN
GRIA2 (TTD) -> PALIRODEN
GRIA2 (inhibitor; GuideToPharmacology) -> 4‐BCCA
GRID2 (PharmGKB) -> 6-hydroxy r-warfarin
GRID2 (PharmGKB); PARP14 (PharmGKB) -> 6-hydroxy s-warfarin
GRIK1 (TTD) -> NS 1209
GRIK1 (TdgClinicalTrial) -> NS-1209
GRIK1 (agonist; GuideToPharmacology) -> 2-AMINO-3-(3-HYDROXY-7,8-DIHYDRO-6H-CYCLOHEPTA[D]-4-ISOXAZOLYL)PROPIONIC ACID
GRIK1 (agonist; GuideToPharmacology) -> 8-DEOXY-NEODYSIHERBAINE
GRIK1 (agonist; GuideToPharmacology) -> ATPA
GRIK1 (inhibitor; GuideToPharmacology) -> LY466195
GRIK1 (inhibitor; GuideToPharmacology) -> ACET
GRIK1 (inhibitor; GuideToPharmacology) -> MSVIII-19
GRIK1 (inhibitor; GuideToPharmacology) -> NS3763
GRIK1 (inhibitor; GuideToPharmacology) -> LY382884
GRIK1 (inhibitor; GuideToPharmacology); GRIK2 (inhibitor; GuideToPharmacology) -> 2,4-EPI-NEODYSIHERBAINE
GRIK1 (inhibitor; GuideToPharmacology); GRIK3 (inhibitor; GuideToPharmacology) -> [3H]UBP310
GRIK2 (agonist; GuideToPharmacology); GRIK1 (agonist; GuideToPharmacology) -> LY339434
GRIK2 (modulator; GuideToPharmacology); GRIK1 (modulator; GuideToPharmacology) -> CONCANAVALIN A
GRIK3 (agonist; GuideToPharmacology); GRIK5 (agonist; GuideToPharmacology); GRIK4 (agonist; GuideToPharmacology) -> DYSIHERBAINE
GRIN1 (DTC); GRIN2A (DTC); GRM1 (DTC) -> PHILANTHOTOXIN 343
GRIN1 (TTD); GRIN2A (TTD); GRIN2B (TTD) -> H-Gly-PMe-Glu-OH
GRIN1 (inhibitor; ChEMBL); GRIN2B (inhibitor; ChEMBL, TTD) -> TRAXOPRODIL
GRIN1 (inhibitor; ChEMBL); GRIN2B (inhibitor; ChEMBL, TTD) -> RADIPRODIL
GRIN1 (inhibitor; GuideToPharmacology) -> COMPOUND 8 [PMID: 17562362}
GRIN2A (TdgClinicalTrial); GRIN2B (TdgClinicalTrial); GRIN3A (TdgClinicalTrial) -> NERAMEXANE
GRIN2A (agonist; GuideToPharmacology); GRIN1 (agonist; GuideToPharmacology); GRIN2B (agonist; GuideToPharmacology) -> (+)-HA966
GRIN2A (inhibitor; ChEMBL); CYP2D6 (DTC); SIGMAR1 (agonist; ChEMBL) -> DEXTROMETHORPHAN HYDROBROMIDE
GRIN2A (inhibitor; GuideToPharmacology); GRIN2B (inhibitor; GuideToPharmacology) -> NVP-AAM077
GRIN2A (modulator; GuideToPharmacology) -> TCN-201
GRIN2A (modulator; GuideToPharmacology) -> PLAZINEMDOR
GRIN2A (modulator; GuideToPharmacology) -> NYX-2925
GRIN2A (modulator; GuideToPharmacology); GRIN2B (modulator; GuideToPharmacology) -> SAGE-718
GRIN2B (TTD) -> EVT100
GRIN2B (TTD) -> Neu-2000
GRIN2B (TTD); CELA1 (TTD) -> Alpha 1-PI
GRIN2B (TdgClinicalTrial) -> EVT-103
GRIN2B (inhibitor; ChEMBL, TTD); GRIN1 (inhibitor; ChEMBL) -> RISLENEMDAZ
GRIN2B (inhibitor; ChEMBL, TdgClinicalTrial); GRIN1 (inhibitor; ChEMBL) -> EVT-101
GRIN2B (inhibitor; GuideToPharmacology) -> S-DESCHLOROKETAMINE
